Organism: Sus scrofa
Source: Gene Ontology annotations
Aspect: biological process
Evidence codes: IEA electronic annotation

Genes annotated directly: involved in, IEA (4):
CCL19, EGLN1, FBN1, SCN11A

Further genes annotated to more specific terms (3):
- FOXO1 (forkhead box O1)
- AQP1 (aquaporin 1)
- DPEP1 (dipeptidase 1)

GO term: response to nitric oxide
Any process that results in a change in state or activity of a cell or an organism (in terms of movement, secretion, enzyme production, gene expression, etc.) as a result of a nitric oxide stimulus.
Identifier: GO:0071731
Parent terms: is a response to nitrogen compound; is a response to oxygen-containing compound
Child terms with annotated genes: cellular response to nitric oxide (3)
